# CDC7 (cell division cycle 7)

Organism: Homo sapiens
Source: KEA3, BioGRID 2021 library
Content: binding partners from BioGRID

Interacting proteins (70):
- APP (amyloid beta precursor protein)
- BANP (BTG3 associated nuclear protein)
- BRD4 (bromodomain containing 4)
- CALCOCO2 (calcium binding and coiled-coil domain 2)
- CDC7 (cell division cycle 7)
- CDK2 (cyclin dependent kinase 2)
- CDK4 (cyclin dependent kinase 4)
- CDK9 (cyclin dependent kinase 9)
- CDKN1A (cyclin dependent kinase inhibitor 1A)
- CDKN2A (cyclin dependent kinase inhibitor 2A)
- CHAF1A (chromatin assembly factor 1 subunit A)
- CILK1 (ciliogenesis associated kinase 1)
- CLSPN (claspin)
- CPAP (centrosome assembly and centriole elongation protein)
- DBF4 (DBF4-CDC7 kinase regulatory subunit)
- DBF4B (DBF4B-CDC7 kinase regulatory subunit)
- DTD1 (D-aminoacyl-tRNA deacylase 1)
- EGLN3 (egl-9 family hypoxia inducible factor 3)
- FXR1 (FMR1 autosomal homolog 1)
- GMEB2 (glucocorticoid modulatory element binding protein 2)
- GOLGA2 (golgin A2)
- GOLGA6A (golgin A6 family member A)
- GPT (glutamic--pyruvic transaminase)
- GRHPR (glyoxylate and hydroxypyruvate reductase)
- HMBOX1 (homeobox containing 1)
- HOMEZ (homeobox and leucine zipper encoding)
- ICE1 (interactor of little elongation complex ELL subunit 1)
- IFT122 (intraflagellar transport 122)
- IKZF1 (IKAROS family zinc finger 1)
- IKZF3 (IKAROS family zinc finger 3)
- IKZF4 (IKAROS family zinc finger 4)
- ING5 (inhibitor of growth family member 5)
- KMT2E (lysine methyltransferase 2E (inactive))
- LZTS1 (leucine zipper tumor suppressor 1)
- MAPK6 (mitogen-activated protein kinase 6)
- MCM10 (minichromosome maintenance 10 replication initiation factor)
- MCM2 (minichromosome maintenance complex component 2)
- MCM3 (minichromosome maintenance complex component 3)
- MCM4 (minichromosome maintenance complex component 4)
- MCM5 (minichromosome maintenance complex component 5)
- MCM6 (minichromosome maintenance complex component 6)
- MCM7 (minichromosome maintenance complex component 7)
- MEOX2 (mesenchyme homeobox 2)
- MTUS2 (microtubule associated scaffold protein 2)
- NDUFB2 (NADH:ubiquinone oxidoreductase subunit B2)
- ORC1 (origin recognition complex subunit 1)
- ORC5 (origin recognition complex subunit 5)
- ORC6 (origin recognition complex subunit 6)
- PAF1 (PAF1 component of Paf1/RNA polymerase II complex)
- PGK1 (phosphoglycerate kinase 1)
- PLEKHA4 (pleckstrin homology domain containing A4)
- PRC1 (protein regulator of cytokinesis 1)
- RAD18 (RAD18 E3 ubiquitin protein ligase)
- RIPK4 (receptor interacting serine/threonine kinase 4)
- RPS11 (ribosomal protein S11)
- SERTAD2 (SERTA domain containing 2)
- SHLD2 (shieldin complex subunit 2)
- SOCS6 (suppressor of cytokine signaling 6)
- STAM2 (signal transducing adaptor molecule 2)
- TMBIM6 (transmembrane BAX inhibitor motif containing 6)
- TOB1 (transducer of ERBB2, 1)
- TRIM27 (tripartite motif containing 27)
- TRIM37 (tripartite motif containing 37)
- TSNAXIP1 (translin associated factor X interacting protein 1)
- TSPY10 (testis specific protein Y-linked 10)
- TSPY3 (testis specific protein Y-linked 3)
- XPO1 (exportin 1)
- ZBTB10 (zinc finger and BTB domain containing 10)
- ZBTB26 (zinc finger and BTB domain containing 26)
- ZBTB8B (zinc finger and BTB domain containing 8B)
